Organism: Homo sapiens
Source: Harmonizome dataset DrugBank Drug Targets
Set type: drug
Association: protein-drug associations by manual literature curation
Measurement: association by literature curation

Genes (21):
ADRA1A ADRA2A ADRB1 ADRB2 ATF1 ATF2 ATF3 ATF4 ATF5 ATF6 ATF7 FOS IL2 JDP2 JUN MAOA NFATC1 SLC6A2 SLC6A3 SLC6A4 TNF

Set: Pseudoephedrine
A secondary amine that has formula C10H15NO. (Chemical Entities of Biological Interest Ontology, CHEBI_51209)
Link: http://www.drugbank.ca/drugs/DB00852
